# Muscle hypotonia

Organism: Homo sapiens
Source: Enrichr library DisGeNET
Set type: genes associated with a disease
Resource: https://www.disgenet.org

Genes (459):
EPCAM, NBAS, QDPR, CIZ1, AHSG, CD96, RAB3GAP2, DMPK, PAFAH1B1, KAT6A, POMT1, GABRG2, COA6, ADAMTS2, ERCC2, PPM1B, NPHP1, SMARCA4, ALG12, FERRY3, BTD, KCNQ2, NELFA, MAP2K1, GTF2I,
SLC25A19, TMEM47, COG7, ZDHHC9, YWHAE, TBX1, ARID2, TMEM70, VPS13B, TULP1, RPS6KA3, CPT2, LRAT, PCYT1A, ETFDH, SETD2, SEC24D, SLC6A8, FKRP, B4GAT1, B4GALT1, SLC25A3, AMMECR1, CC2D2A, GTF2IRD1,
NRAS, KIF11, RUBCN, TUBB2B, INPPL1, UBA1, SYNGAP1, MLLT1, PRDM16, NEU1, NKX2-5, HESX1, LONP1, PLPBP, TPM2, GNB1, P4HB, PNPLA6, GP1BB, ACTA1, B3GALT6, RAF1, PREPL, EHMT1, PMS1,
FKTN, SUCLG1, PIEZO2, SIN3A, PUS1, CA8, PURA, GABRD, DDR2, SOX10, FOXE1, KANK1, PAX6, KANSL1, MED12, TBC1D20, FAM120AOS, TMEM216, SCN1B, MYMK, GPX4, STXBP1, ALDH5A1, NARS2, CHD7,
MYO5A, RPS6KC1, SCN8A, SNAP29, RDH12, PTS, MBD5, RIN2, MAGED2, ABL1, GFPT1, PEX26, KCNE5, TRIM37, CEP290, CHRNB1, PEX16, AP1S2, MMUT, LHX4, ATP8A2, TMEM237, MLXIPL, LHX3, FLII,
GORAB, STIM1, CRB1, ZNF592, OPHN1, PLP1, PHF6, MCCC1, SPATA7, GBA1, IYD, RERE, PYCR1, SLC52A2, ATXN7, TCTN2, SELENON, ALG9, KIAA0586, TRAPPC9, FUCA1, AHI1, TNXB, CEP41, MTM1,
UFD1, HNRNPU, CRPPA, PEX7, RNF216, CPS1, RMRP, LMNA, UPF3B, WDR81, LMBRD1, NADK2, RYR1, RFC2, RAB3GAP1, DGCR2, IQCB1, MTSS2, ERF, EP300, POU1F1, FGFR3, MT-TL1, TRMT5, HACD1,
CRX, ADCY6, SIM1, IFT140, PHYH, COG1, EFNB1, SLC25A46, MANBA, CDKN1C, LTC4S, MPDU1, SIK1, ESS2, DMBX1, MAP2K2, MLH1, PEX3, HBA2, POMGNT1, RAB18, EPG5, CEP104, ITPR1, WDR73,
CPLANE1, ASPA, ATP7A, BMPER, ACOX1, POLG, CDKL5, HDAC4, TPI1, PAX8, RFT1, SLC25A22, HADH, JMJD1C, SPARC, KATNIP, CHRND, LZTR1, EDNRB, MTTP, B9D1, DPM1, ATRX, TG, GUSB,
COG5, SMARCB1, TBL2, VPS13A, RPL10, ARID1B, ANTXR2, NMNAT1, SOS2, ALDH6A1, TCTN1, PSAP, KCNJ10, COG8, KCNJ13, DIS3L2, ATP2B3, RRAS, FBN1, ACAD8, NAGA, KCNQ3, VLDLR, RASA2, PEX19,
SOS1, NSD2, COMT, RAP1B, LAS1L, INPP5E, TRPV4, MTRR, DPAGT1, PEX13, PEX1, SCN9A, EEF1A2, PLXND1, SLC52A3, HACE1, SLC13A5, TMEM138, PMPCA, RREB1, INPP5K, KCNAB2, SOX5, TSHB, PRRT2,
YARS2, CASR, ELP1, ITGA7, MVK, ETFA, DYNC1H1, PEX14, SC5D, RB1, PRPS1, SLC5A5, AR, CLIP2, NKX2-1, PEX12, FKBP14, HPD, BAZ1B, LARGE1, RIT1, ABAT, MEF2C, CLPB, IQSEC2,
REV3L, ERCC5, MLH3, ALG6, CUL4B, HEXA, SEMA5A, IDH2, LCA5, PEX11B, THRA, THRB, ITGB6, SCN2A, TCF4, LAMB1, LIMK1, EIF2AK3, EBF3, SEMA3E, MAP3K20, SOX11, CREBBP, SATB2, SLC26A2,
HIBCH, DUOX2, DNM1, PTPN11, POMK, RPE65, SLC26A4, GMPPB, CNTNAP1, MYL2, POMT2, DEAF1, EIF2S3, DGCR6, HADHA, PROP1, SIL1, RXYLT1, PEX10, GABRA1, ELN, KAT6B, CPT1A, POMGNT2, FOXG1,
GALC, GCDH, PEX2, ARID1A, A2ML1, RPGRIP1, PIBF1, CHRNE, KCNK9, DAG1, ETFB, PEX6, LGI4, MCCC2, GLDC, MSH2, TSHR, GATA1, MKS1, ARMC9, RAP1A, PIK3CA, MCOLN1, PEX5, LETM1,
ARL13B, PHKB, GUCY2D, TGFBR2, SCN1A, PCDH19, HYLS1, PTCH1, APC2, TMEM231, DUOXA2, ACSL4, CCDC22, DGCR8, AHDC1, IDUA, MSH6, ERCC1, SLC3A1, SMARCE1, KDM6A, RAI1, MUSK, KDM2B, PLA2G6,
AIPL1, RET, WASHC5, CFL2, FAN1, ALG3, B3GALNT2, ARX, UBE3A, CEP120, SKI, RRM2B, PMS2, TPM3, CHST14, NSD1, AASS, COL4A1, PHOX2B, SEC24C, ARVCF, CTNND2, TMEM67, ORAI1, CAMKMT,
COQ7, ALDH7A1, DHCR7, GRM7, KIFBP, TRPS1, COL12A1, HBA1, BRAF, DCX, MT-ATP8, KMT2D, HLCS, HRAS, IMPDH1, TPO, FMR1, B4GALT7, CSPP1, TBCK, ZNF423, ERCC6, KRAS, HIRA, GDF6,
SLC6A19, MPZ, ASCL1, L2HGDH, RAPSN, MECP2, RPGRIP1L, RD3, ATP6V0A2
